LRRN3 (Homo sapiens): relations recorded in curated interaction databases

LRRN3 interacts with CALML5 (IntAct/BioGRID) [PMID 28514442, 33961781]; NTRK1 (BioGRID) [PMID 25921289]; SERPINB4 (IntAct/BioGRID) [PMID 28514442].